Disease: periventricular nodular heterotopia
Species: Homo sapiens
Database: GenCC gene-disease validity submissions
Identifier: MONDO:0020341

Genes (7):
- ERMARD (ER membrane associated RNA degradation): limited (autosomal dominant, ClinGen) PMID:24056535; supportive (autosomal dominant, Orphanet) PMID:24056535
- TMTC3 (transmembrane O-mannosyltransferase targeting cadherins 3): supportive (autosomal dominant, Orphanet) PMID:28973161
- NEDD4L (NEDD4 like E3 ubiquitin protein ligase): supportive (autosomal dominant, Orphanet) PMID:27694961
- MAP1B (microtubule associated protein 1B): strong (autosomal dominant, ClinGen) PMID:29738522 PMID:30150678; supportive (autosomal dominant, Orphanet) PMID:29738522; strong (autosomal dominant, PanelApp Australia) PMID:30150678 PMID:30214071
- ARF1 (ARF GTPase 1): definitive (autosomal dominant, ClinGen) PMID:25305484 PMID:28868155; supportive (autosomal dominant, Orphanet) PMID:28868155
- FLNA (filamin A): definitive (x-linked, ClinGen) PMID:16684786 PMID:16825286; supportive (autosomal dominant, Orphanet) PMID:20301392; strong (x-linked, PanelApp Australia) PMID:30089473
- ARFGEF2 (ARF guanine nucleotide exchange factor 2): supportive (autosomal dominant, Orphanet) PMID:14647276 PMID:25160555
